Relations of Homo sapiens CACYBP in MSigDB transcription factor motif sets, through Pathway Commons

CACYBP has its expression controlled by PAX2; SP1; YY1.